Organism: Homo sapiens
Source: miEAA, NPInter mature

microRNAs (15):
hsa-miR-127-5p, hsa-miR-133b, hsa-miR-184, hsa-miR-204-3p, hsa-miR-211-3p, hsa-miR-218-1-3p, hsa-miR-27b-3p, hsa-miR-299-3p, hsa-miR-3064-3p, hsa-miR-324-3p, hsa-miR-328-3p, hsa-miR-384, hsa-miR-488-3p, hsa-miR-6088, hsa-miR-744-3p

microRNA set: PTOV1-AS1
